Gene set: hydrogen-exporting ATPase activity (GO:0036442)
Species: Drosophila melanogaster
Database: FlyEnrichr library GO Molecular Function 2018
Set type: genes annotated to a Gene Ontology molecular function

Genes (34):
- ATPsynbeta (ATP synthase, beta subunit)
- ATPsynbetaL (ATP synthase, beta subunit-like)
- CG45062 (uncharacterized protein)
- CG45063 (uncharacterized protein)
- SERCA (Sarco/endoplasmic reticulum Ca(2+)-ATPase)
- SPoCk (Secretory Pathway Calcium atpase)
- Vha100-1 (Vacuolar H[+] ATPase 100kD subunit 1)
- Vha100-2 (Vacuolar H[+] ATPase 100kD subunit 2)
- Vha100-3 (Vacuolar H[+] ATPase 100kD subunit 3)
- Vha100-4 (Vacuolar H[+] ATPase 100kD subunit 4)
- Vha100-5 (Vacuolar H[+] ATPase 100kD subunit 5)
- Vha13 (Vacuolar H[+] ATPase 13kD subunit)
- Vha14-1 (Vacuolar H[+] ATPase 14kD subunit 1)
- Vha16-1 (Vacuolar H[+] ATPase 16kD subunit 1)
- Vha16-2 (Vacuolar H[+] ATPase 16kD subunit 2)
- Vha16-3 (Vacuolar H[+] ATPase 16kD subunit 3)
- Vha16-4 (Vacuolar H[+] ATPase 16kD subunit 4)
- Vha16-5 (Vacuolar H[+] ATPase 16kD subunit 5)
- Vha26 (Vacuolar H[+]-ATPase 26kD subunit)
- Vha36-1 (Vacuolar H[+] ATPase 36kD subunit 1)
- Vha36-2 (Vacuolar H[+] ATPase 36kD subunit 2)
- Vha36-3 (Vacuolar H[+] ATPase 36kD subunit 3)
- Vha44 (Vacuolar H[+] ATPase 44kD subunit)
- Vha55 (Vacuolar H[+]-ATPase 55kD subunit)
- Vha68-1 (Vacuolar H[+] ATPase 68kD subunit 1)
- Vha68-2 (Vacuolar H[+] ATPase 68 kDa subunit 2)
- Vha68-3 (Vacuolar H[+] ATPase 68kD subunit 3)
- VhaAC39-1 (Vacuolar H[+] ATPase AC39 subunit 1)
- VhaAC39-2 (Vacuolar H[+] ATPase AC39 subunit 2)
- VhaAC45 (Vacuolar H[+] ATPase AC45 accessory subunit)
- VhaM9
- VhaPPA1-1 (Vacuolar H[+] ATPase PPA1 subunit 1)
- VhaPPA1-2 (Vacuolar H[+] ATPase PPA1 subunit 2)
- VhaSFD (Vacuolar H[+]-ATPase SFD subunit)
